FBXO17
Homo sapiens, Harmonizome dataset Pathway Commons Protein-Protein Interactions

F-box protein 17. This gene encodes a member of the F-box protein family which is characterized by the F-box motif. The F-box proteins constitute one of the four subunits of the ubiquitin protein ligase complex called SCFs (SKP1-cullin-F-box), which function in phosphorylation-dependent ubiquitination. The F-box proteins are divided into 3 classes: Fbws containing WD-40 domains, Fbls containing leucine-rich repeats, and Fbxs containing either different protein-protein interaction modules or no recognizable motifs. The protein encoded by this gene belongs to the Fbxs class and it contains an F-box domain. Alternative splicing results in multiple transcript variants. [provided by RefSeq, Jul 2013] (NCBI Entrez Gene Database, 115290)

Link: http://www.ncbi.nlm.nih.gov/gene/115290
Set type: interacting protein
Association: protein-protein associations from low-throughput or high-throughput protein-protein interaction data
Measurement: association by data aggregation

Genes (58):
CUL3, DDB2, DTL, LRRC14, KLHL13, FBXO22, COPS9, KLHL22, KCTD3, UCHL3, SKP2, CUL1, FBXO7, NEDD8, CUL5, SHKBP1, DCAF11, BTBD1, CRBN, COPS6, CUL2, BTBD9, CUL4B, COPS2, KLHL15,
DCAF4, CLPB, KLHL42, COPS7A, HSP90AA1, KLHL24, COPS7B, CKS1B, KLHL8, KLHL18, ELOC, GPS1, DCAF1, KLHL20, ERCC8, UBC, KLHL9, FEM1B, TOR1AIP2, COPS5, FBXO11, LRR1, BTBD2, FBXO44, RBX1,
FBXW9, ZYG11B, DDA1, SKP1, COPS4, COPS3, COPS8, CUL4A
